Organism: Homo sapiens
Source: DISEASES (Jensen lab), knowledge channel; confidence from 1 to 5

Genes annotated directly (1):
- ALG12 (ALG12 alpha-1,6-mannosyltransferase): confidence 5, MedlinePlus

Term: congenital disorder of glycosylation Ig
A congenital disorder of glycosylation I that is characterized by facial dysmorphism (prominent forehead, large ears, thin upper lip), generalized hypotonia, feeding difficulties, moderate to severe developmental delay, progressive microcephaly, frequent upper respiratory tract infections due to impaired immunity with decreased immunoglobulin levels, and decreased coagulation factors and has material basis in homozygous or compound heterozygous mutation in the gene encoding dolichyl-P-mannose:Man-7-GlcNAc-2-PP-dolichyl-alpha-6-mannosyltransferase on chromosome 22q13.
Identifier: DOID:0080559
Synonyms: ALG12-congenital disorder of glycosylation; ALG12-RELATED DISORDER; CDG1G; CDG Ig; CDGIg; congenital disorder of glycosylation 1g
Parent terms: is a congenital disorder of glycosylation type I; is a autosomal recessive disease
